Organism: Homo sapiens
Source: TFLink, small- and large-scale evidence (part 3 of 3)

Targets, continued:
CFAP68, VILL, UBE2D1, DMAP1, UQCR11, GNA11, MTF1, HDLBP, ZBTB44, KATNB1, CEP350, ITM2A, FNBP1L, PGRMC2, LRRC14, MRPL9, VIPR1, UNC119B, MYOF, HACD3, EP400, KCP, AURKAIP1, BLCAP, KCNJ12,
GBP2, SPATA2, CCDC183, CAMTA2, SLC35F2, TMEM160, ACACB, LYST, PSAP, SVIP, COA3, GGH, JUN, PTEN, LRRC8D, TMEM183A, RABEP2, THAP1, CLGN, NEMP1, C19orf12, RNF44, NOC2L, WDFY2, REV1,
RSKR, STX10, MMACHC, MYBPC1, FIZ1, PPM1G, RAB14, RGS22, PLD1, SLC22A14, VSTM1, PRKN, SDC2, RPS15, PSMB3, TIMM9, NDFIP1, NFX1, SLC16A11, ACOT8, NFU1, THAP7, RGS2, LGALS1, BICRA,
EFCAB11, ETV3, PCNX1, LINS1, ZNF335, SLC45A4, BAIAP2, GABPA, FBXO9, KCNF1, RHOG, FAM131A, AZGP1, CDT1, USP15, TBC1D12, FNDC3A, ARGLU1, DDX19B, OSTM1, PLEKHH1, CDKN2C, MED17, PRKAB2, TMEM131,
ADAM28, SASH3, FAF2, UTP18, FAAP100, TBC1D4, EPS8L2, APOL2, CFAP73, RBM12, NXN, KLHL22, CSF3R, QTGAL, SMIM21, CACTIN, PON2, NELFB, HNRNPL, ESYT1, EIF4E3, RHOJ, FXYD5, ETFA, CCDC102B,
MAP3K19, RRS1, SDHA, FANCD2, SLC30A7, CXorf65, ARL6IP6, NBPF26, BFSP1, SQSTM1, MTCH2, CBLL1, MICOS10-NBL1, MREG, ERN1, BAZ2A, CCNO, TBC1D13, ZBED8L, ASGR2, TTC7A, IRGM, GPX7, PLEKHA6, LRRC46,
SLC4A11, UROD, PPP1R12C, PTPRG, RTEL1-TNFRSF6B, CD300C, GPR17, RHOC, MIF, MYNN, ELMO2, TMBIM4, TLR6, NCOR1, LAMA2, RNF138, PPP1CC, KIZ, RIBC1, POLDIP3, SLC25A32, CAMKK2, LARP4, ATOSA, DEFB128,
SLC17A7, HDHD2, BLOC1S5, KIFAP3, PTRH2, KCNS2, CLK3, RBM7, TET1, PRMT5, CEP44, INTS9, SPATA31G1, FKBP9, MEIS1, SMARCA5, AGL, CAPRIN1, CCDC9, ALDOA, ABITRAM, ZMYND19, EXT2, RHOQ, POMT1,
IGFLR1, NDUFB3, C22orf15, KANSL1, POGLUT2, CYP2R1, PI4K2B, NECTIN4, PLBD2, PEX5, LMO7, FLACC1, MPHOSPH8, PXDC1, SUCNR1, RPL38, IFT22, MFSD11, RTF2, RUSC2, ANGEL2, RANBP17, ELK3, RAG2, CYBA,
ATMIN, TLDC2, RNF141, INHA, GOLGA7B, MCPH1, TRAPPC2, PPRC1, C2CD4B, CHRNA2, EXT1, PSME1, BIRC6, SEC22A, TUT1, PSEN2, DAB2, CFAP61, PROSER3, PDLIM5, IGSF23, FBXO24, CDC123, ASB8, CSF2RA,
CCT6B, TUBB, LBX2, AFF3, SEMA3F, ASAP3, LRRC40, OPRL1, CFP, SLC33A1, SCO2, PBK, GPRASP1, TEX19, ADGRA2, TOMM20L, TMED9, ZNF827, CIROZ, SLIRP, IFT46, DTX4, SLC6A6, ZNF575, PQBP1,
SCRN3, SUSD6, SAR1B, WDR93, MCEMP1, ANO6, RHBDD2, TIMM29, ZNF311, FRMD5, FKBP14, POLR3G, INIP, METTL6, ANGPT2, CNOT3, MMP15, NXT1, TPCN1, CAMK4, MATCAP1, TNFRSF10C, TRAPPC5, INTS1, SPAM1,
NCKAP5L, ARHGAP5, IRF5, CDK9, BAZ1B, SMURF2, SESN1, ERBB2, RNFT2, PPP5D1P, LIPT2, CCNH, ANKRD36, SLC22A15, NIPAL1, RDH10, PRPF40A, FSD1, RAB5C, NET1, OSBPL9, GAS1, PPP1R3E, OSTF1, PRX,
COIL, KIAA0232, ZNF391, ADAM17, TRAK2, PRKAG1, ZNF148, SLC26A7, SEMA6B, RSBN1L, APBB1, TSC1, MYL6, CD96, NEDD4, ESR1, ZFP37, TBXAS1, RPL3, SEPTIN1, UBXN10, SMPD1, CPSF1, ZDHHC16, HSPA14,
SPMIP4, SP7, CDK11B, HOMER1, HYAL2, PRKCH, ESCO2, RABIF, TRPM3, TGM5, TRAK1, QSER1, RPL17-C18orf32, AIG1, CASP8, DCAF12, DNAL1, PLTP, TXNDC15, TPD52, SIAE, BCL9L, SEMG1, CCND3, LDLRAD4,
VWCE, TRNT1, PLCXD1, DDX39B, PAPPA2, CYBC1, PLEKHA2, PPP2R5C, CD109, HTRA2, WDR89, IGLV3-19, EIF3J, C2orf68, PIK3R2, OR1L4, TFCP2, NDUFB2, ANGPTL6, CFAP276, FRAT1, MFSD6, HHLA2, TEPSIN, C2orf92,
NFATC2, HIPK1, UBR4, PYGO1, PYCARD, PTCD2, SKA2, NSFL1C, TANGO6, TBC1D22A, DENR, DCHS2, HSD17B6, PRDM4, RTF1, RASAL2, CNOT2, TPGS2, MPZL2, ANKRD42, NDUFA8, MED1, SLC18B1, PSG2, CEP97,
FARP1, TCN2, LAP3, CPE, KSR1, CHERP, MGLL, IDUA, NUDT4, IL18R1, HLA-DMB, CLSTN1, PROM1, NBN, PLPP3, TRIM27, IGKV2D-40, S100B, TCF7L1, SREBF2, ALOX12, ANKRD13C-DT, SLC11A1, FGF5, NEK5,
PRR12, WDR37, PLK2, PRKRA, PPARG, ARMH1, TGDS, UBASH3B, GHRL, DENND2C, SLC29A1, NARS2, S100A12, LY6K, SIX5, TRIP11, LIMS1, AMZ2, TGS1, GRM8, GADL1, ZNF143, ANKRD44, EHMT2, ONECUT1,
QTRT1, WDPCP, MRFAP1, CUTA, PLK3, ZNF430, TXNDC11, ERF, TMEM184B, ASH2L, VPS37C, RGS18, EHD3, SDCCAG8, OGFOD1, C22orf46P, TCP1, CORO6, TFEC, TJP3, S100Z, CSNK1G2, PTPRQ, TBCC, LUC7L2,
ARRDC3, RAE1, DMXL2, MOB3C, PDCD7, MKX, EFCAB5, BIRC5, SCRN1, POLR1G, MRPL27, TRIM33, GAS2, XRCC5, NEURL3, LSM5, KLHL18, COA1, MXD3, PLEKHA8, OTUB1, MORN5, RHEB, EXTL3, TTC29,
BMPR2, NLRC5, NFE2L1, SLC27A5, NAA50, GHSR, DOCK3, SEC22B, SYK, KLF13, CD22, DGKQ, SMG7, CHRNA9, SCFD2, ELL2, CYP11A1, CDHR3, OCM2, MAU2, ZHX1-C8orf76, PTBP3, SMARCD2, IPO13, GPAT4,
CDC14B, AK3, TMEM9B, UBE2E3, FRS3, H4C1, NCEH1, RABEPK, FBXO41, POLR1E, PLAUR, MMADHC, CCDC125, GARIN2, AKT1, SMG5, POLD3, RPS13, UBAP2L, SP6, ARPC4, RNF2, PPAN, ZNF852, SNRPD1,
GORASP1, NAXD, KIAA1958, AXL, NFKB1, CHAF1B, ADGRG7, POLR2B, MTAP, MICOS13, ATG16L1, ZNF133, DZIP1L, FNTA, SFXN5, ZNF670, FGD4, WNT10A, NUF2, ARMCX4, ZNF396, NBEAL1, RDH13, ZNF709, CHD2,
AIF1, PSD4, LYSMD4, FAM171B, MRRF, LRP1B, TEX14, SMARCA4, PSMC2, NCF4, LMNTD2, PACRGL, PYROXD1, KBTBD3, CRELD1, GSX2, EXOC7, RPL19, PAFAH1B3, DPP8, ZNF622, ANKHD1, AAK1, LCP2, ECI1,
ZFPM2, ZNF33A, GBA1, TSACC, SCYL2, BUD31, WRNIP1, UBE3C, PAQR3, MSANTD1, MYOM3, ODR4, UBE2D3, GOLGA1, PGCKA1, PSMC5, ADPRH, CLN6, ZSCAN23, CEBPE, ATAD5, SNX27, MFN1, KCNK17, RAB8A,
CACNB1, SLC11A2, CYTIP, NOL4, BDNF, VIM, ELOC, DIS3L, LSM2, CDKN2D, PTRH1, PCDHGA3, CCDC14, TRAJ7, BORA, MORC3, TMPRSS15, NSUN5, DISC1, SLC35C1, CCDC12, TP53I13, OR7E24, PIGV, ADPGK,
MX2, TRAJ23, NIP7, ZNF549, SETD9, PCBP2, SYNJ2BP, TAC4, RRP7A, CPSF2, SFTA2, IFRD1, C2, ZC3H14, KCNN4, RPRD2, ARSI, CDK12, OR6C4, ADGRD1, OPA3, STIP1, LCORL, SHMT2, NABP1,
CCN1, NQO2, CPEB4, DBN1, VHL, MMP28, LDLRAD3, BTF3, PREX1, NAA16, SLC25A45, POLR1B, GPI, XPO1, SCAMP3, PSMD10, CFAP20, PPP1R18, RB1, PCYT1A, KDM4B, C6orf89, REXO4, VAMP8, PTPN1,
CIBAR1, CDCP2, TPT1, ARK2C, GATC, ANPEP, NUDT14, MYO9B, GCFC2, KASH5, HSDL2, RYR3, CNBD2, PCNA, SURF1, KCNJ16, CEP78, DDX60L, SVBP, ARHGAP12, RSAD1, ASCC2, PLOD1, SLC16A10, CMTM3,
ENTPD6, HIRA, LRCH1, ZDHHC11, TMEM147, CLPB, LRSAM1, NFKB2, SRP68, FIG4, CA5B, TNFAIP8, RAD23B, KLF2, SSB, IDE, NDNF, YWHAG, PPP6R1, SYNE1, FAM91A1, TSPAN5, ST8SIA4, SPATA24, CEBPG,
PRKRIP1, KIFC2, PKD1, CFAP97, PRMT9, TMEM45A, CHAF1A, SLAMF1, WBP11, SETD3, TARS3, ZNF503, HEATR5A, ZBTB12, ZFAND6, NEURL4, LRRC32, SLC16A3, SGK3, INSR, PCBD2, ZNF213, SATB1, STARD10, GNAO1,
PTGS2, SPATA2L, ZNF704, ETV6, RETREG2, SLC25A24, LRRC47, KHDRBS1, PRPF18, QPCT, SH3BP2, RPF2, DEFB126, PRMT2IP, RHEX, APEH, MYCBP2, ANKRD11, PEX2, GPR68, SEMA3B, BTN2A2, SPRY1, G3BP2, JAK1,
PPP1R15A, TPMT, WDR4, GAPVD1, UNG, NUAK2, EMD, MED25, MCAM, STPG2, EED, GCAT, TMIGD3, TERF2, CA7, ZGPAT, OCIAD2, ERAP1, TIMP1, RFFL, SERPINF1, TMEM168, TLCD3B, AQR, LPCAT4,
AVPR2, ENG, LMO2, GANC, GMCL1, SEH1L, STK35, LGALS13, RCC1, NFKBIA, GPR63, PAXIP1, SCAPER, ZNF662, TMEM176B, OSBPL3, PALM, TXNL1, ULK4, HNRNPR, DCLK2, CYP51A1, ANP32B, PITPNC1, GFAP,
RRBP1, ENOPH1, PARP3, CCDC69, GBGT1, SLC2A11, PTDSS1, DPP7, OXR1, PLA2G12A, LIG1, RINT1, KAZALD1, ANXA2R, SCD, RAG1, ATAD2B, NSG2, TBCA, RFX5, MPLKIP, GOLPH3L, THUMPD3, PRKAG2, TRIQK,
STARD7, LEFTY1, DDR1, ERCC3, HEY1, PHF1, ZC3H15, DLL3, QPCTL, CLCN2, KCTD15, PDSS1, TM9SF1, METTL25B, HSPB1, CXCR5, ARHGAP27, NAPG, PCK2, NPW, SLC25A30, WNT10B, TEX2, SAE1, DIPK2A,
YBX3, TP63, SVOPL, FKBP8, PHF20L1, PUS1, DHRS9, AGO2, ARHGAP24, KRR1, METTL4, STXBP1, SH3RF3, CENPX, VCL, ZNF334, KIAA2013, PALS1, ANO9, FCF1, TMEM267, RNF149, NUBP1, SGIP1, PLEKHG2,
TINF2, NOP9, U2SURP, NFKBIB, RNGTT, NUDT17, FANCL, CCT7, LTO1, TUBGCP3, SECISBP2L, ATP9B, NCAPD2, FOXO3, RBM26, LUZP1, RPS9, ZNF684, PIN1, ARB2A, KDM4C, EME1, CMTM4, MAPKAP1, CSPG5,
ASPSCR1, FNDC11, DCP1B, KIFC3, GNGT2, STK16, KIF18B, FKBP4, NUP160, YTHDF2, JOSD2, LHX3, SCTR, DARS1, CLPS, MZB1, GSE1, RGS12, DNA2, ZSCAN12, DPY19L1, SCARB1, RNASEK, RAN, ZNF560,
KCTD20, TFRC, NEIL3, ACTR10, PAICS, CIT, UBAP1L, ATP5MC3, PLOD2, TMEM200B, NSMCE4A, EIF3K, PLA2G15, ALG1L2, DCAF11, CCR4, MARVELD1, MASP1, TMEM123, C1orf21, TRIM41, SPRTN, SHISA2, MTA2, SNRNP48,
MAPK1IP1L, UBE2O, GUF1, HDAC6, GCLM, GNAT1, SMARCE1, CCDC93, TIA1, BEND4, CXCR3, GNA15, MRPL46, STOX1, DHRSX, ZNF407, MCL1, TTC13, SLK, PLEKHA7, RHOBTB3, ARRB2, ZBTB26, CLPSL2, PIGC,
COL12A1, IL1RAP, PIK3C2A, CHEK1, MCM8, DHRS7, LMBR1, ELAVL4, LY75, C19orf47, ZNF146, FBXO38, TRAIP, DAB2IP, ANKLE2, HSPBAP1, PEX13, G6PC2, PALB2, ZNF497, RPS29, TTLL4, AIMP1, HSF1, CARS1,
ATXN10, ZNF451, C1RL, DCTN4, THYN1, GIMAP1, LGR6, TGFBR3L, PGM1, PRKAB1, TP53INP2, GAK, RAB6C, CREB1, CUX2, CDC50A, USPL1, PUSL1, BAK1, CDH17, SAXO5, CAMSAP1, SIGLEC12, MRPL21, MCC,
DEF6, FAM187A, RPL21, PFDN1, ITSN1, ZBTB17, RAD54B, ABL1, CYP2E1, SON, MRPL1, BECN1, TMEM184C, TREML2, DDIT4, ERP29, TXNRD2, LMBRD1, PMPCA, BLOC1S5-TXNDC5, KCNK9, MAVS, PPP3CC, TIMM21, PFDN4,
POLE3, GATAD1, CCL22, FLAD1, MGST2, BSCL2, ABCB9, UBE4B, ZNF346, ANXA2, RTKN2, SLFN14, GPSM2, BBS2, PTGES2, CIMIP2C, PLEKHB1, CAB39L, TNS4, XRCC1, USP3, MET, SOS1, MTERF4, WDR73,
GPR161, GLOD4, C19orf44, CLOCK, ZBTB16, SYF2, SYNRG, MAOA, NUTM1, USP7, SIRT1, LBX1, CTDSPL, RAP1B, SERHL2, HOMER3, ASXL2, ASXL1, ABCC2, ESF1, ACIN1, SHARPIN, SETD5, ACTA2, SDAD1,
DLEU1, CLDN15, RAB34, CUL1, WAC, SERF2, PTPRK, PEX7, AEN, ACP5, MMUT, VTI1A, PDLIM7, ZNF251, TBCK, ARSA, CRACD, ERVK3-1, KIF23, TNRC6A, COPS8, MAP4K2, TOX, PHTF2, NMRK1,
SRM, DNAJC19, MDK, NEDD8-MDP1, ITGB1BP2, IQANK1, SKIC3, HECW1, SLC24A5, CETN3, DEDD2, ATF7IP2, KDM4A, COXFA4, AFTPH, SYNPR, ISG20L2, ZNF212, FAABTP, PAFAH1B1, TTLL12, FGF12, NUDT12, TNIP3, UBE4A,
LSM8, DRAP1, ECI2, ZNF519, COMMD5, TTC31, ZNF256, DHFR2, FANCE, PPA1, TIPE3, KAT8, SIRPG, DDX6, SDR39U1, CCDC92, PDE4C, PPP5C, EXOG, MAIP1, ATN1, SORBS2, TPM1, C14orf93, CEP295NL,
RNF222, PNRC2, UBA7, SCN1B, CYP4V2, NDUFS7, MPP2, SLC25A10, TEFM, RAB11FIP5, MCF2L, ITIH5, TBC1D2, ACOT2, SYN1, BHLHE22, TNFSF13, GNAT2, HSPA1A, MAP2K7, TKT, CRIP2, ARL16, SCN8A, CTDSP1,
NPY, UBR1, ADAMTSL4, TNS3, HPGD, ARID5A, EYS, MDFI, ACTB, LYRM1, GLE1, BAP18, CLDN22, INO80C, CCDC68, R3HDM1, ZNF222, LYN, N4BP3, ADM, DBR1, RPS5, ARFRP1, TNFSF4, MYRFL,
TRPT1, TMPPE, NOSIP, COG3, KCTD9, VAMP5, EPB41L2, TXLNG, CEMIP2, ZNF839, RILP, KDM1A, ITGA5, CD82, REN, TMEM65, GOLPH3, SAAL1, EDC3, SETD1B, GNG5, PXT1, DUSP1, HIF1A, INPP5D,
UBL7, ZRANB3, BBOF1, ARMC5, EFHC1, NAA30, STIM1, TMEM221, CDK20, FBXO36, PIK3CA, BRD2, FARS2, RPS28, TMEM243, SCAMP4, RAB39A, PTBP1, ATAT1, GMEB2, TOR3A, SLC25A36, ESRP2, ZFP2, COPB1,
ZBTB20, EXO1, SEPHS1, TMT1B, PRLR, FBXW4, GLUD1, RAC3, ERLIN1, REV3L, STAT1, DEF8, HAL, RPL5, MED4, TMBIM6, NSA2, SC5D, GABARAPL1, GATA6, DNASE1, COA6, ZC3H18, TCF4, ARL2-SNX15,
HADHB, ZNHIT2, DNM3, MCOLN1, ZNF34, MLLT10, CCS, GEN1, MRPL53, INPP1, MYADM, TOMM40L, C8orf33, PLEKHA3, TMOD2, THSD7B, RABGEF1, FAM149B1, SLC4A8, JUNB, LRCH4, GSR, SRRT, LDLR, CNIH2,
RALGDS, DAPK1, SELPLG, DBNDD1, NUMA1, TNPO2, SUDS3, N4BP1, DFFB, CASS4, PMVK, MON1B, NEK8, TSPAN7, COA5, MLF1, HK3, FADS2, MAP3K12, LOXL3, POU6F2, RAMAC, TMEM131L, KLC1, SLC35E1,
NEK7, GALNT4, C1QL4, DNAJB13, FOXA1, RPS20, FEM1B, PSMD5, MTMR9, PLEKHB2, BRMS1, INTS10, TSFM, ACBD4, EGLN3, CDC42SE2, GPR158, CRAMP1, DUSP12, EIF2D, TUBA4A, NT5DC2, PAIP2, LIMS2, TSPAN4,
TIGD5, ATP1A1, SWSAP1, CLPTM1L, DAP3, PLAAT5, ZSCAN29, YRDC, MRGPRX2, ZNF25, IFNGR2, LST1, SLC9A5, RWDD1, LGR4, CDK4, FAM13C, ATP8B4, GPT, CTU1, RASGRP2, UGP2, NADSYN1, BLOC1S1, CCDC25,
PET117, SETX, DKK2, KRT8, TACC1, CLEC16A, CCDC191, MED16, SLX4, KIF2C, MYL6B, FAM32A, MAPKBP1, CORO7-PAM16, EFNA1, ZNF713, NKPD1, ELF1, AKT2, CPXM1, LRRC57, ANK2, CYB5D2, HNRNPK, GSAP,
TMEM212, RAB21, LYRM2, FAN1, TMX2, SPINK4, SMUG1, TSN, PROCA1, RIOK2, FBXO15, PLOD3, CDC42, UFL1, ARMC2, MRTFB, CYP24A1, DCP2, KCTD6, ACSL1, EXD2, JADE3, DGCR6L, CCNY, GGCX,
FAM124B, EOLA1, CYP26A1, NEIL2, SLC75A1, MATN2, ALKBH3, SLC22A9, SETBP1, KHDC1, HEATR3, CCNQ, SUPT3H, LIG4, CFD, UBALD2, NLRX1, DYNC1I2, WDR55, PROS1, MRPS11, FLVCR2, MAD2L2, GCHFR, SRP72,
PHC1, QTMAN, SLC19A1, CCDC169, HOXD8, TTI2, MAX, PRKAR2B, PPFIBP1, TMEM63B, CASK, SEPTIN2, PGBD5, ZNF398, CCDC59, HDAC10, NOAZFP, DDX51, AREL1, EEF1D, SCMH1, HHLA1, CASKIN2, KDR, MTRF1L,
PDGFRB, KRT2, ANKRD31, NSD3, LAPTM4B, VTA1, YAP1, EIF4G2, CDKL1, PLPP5, SPDYA, SP2, PIPOX, GPHRA, COL6A1, C16orf46, NAT1, ATF6B, LENG1, RPL10A, SMAD6, PIAS1, WDR62, GARNL3, MAP4K1,
KLHL35, RPS6, PLCD1, TNPO1, SPARC, KLHL8, PRTN3, DAGLA, RBM12B, CSK, VPS13D, R3HDM2, BCL2L11, SMIM29, DICER1, RTN4, PIP4P1, ARHGEF19, CLEC11A, HBP1, MAGOH, SQOR, SUGT1, EVPLL, MAN2A2,
ZBTB14, RPS6KA1, CWF19L1, NDUFS6, TSKU, TANK, STK38L, CAPN10, ACTR8, CR1, NFAM1, TM9SF4, POLE, WARS1, ZNF593, KCTD13, CTSV, METTL5, AHNAK, NOL4L, AASDHPPT, CPLX3, ST7, TMEM94, TMEM248,
C2orf76, TUBA1B, LMCD1, BBS7, CTXN1, ASB3, RIOK1, TMX4, SPN, NFIX, TCIRG1, RNF220, CD177, GRHL3, PHLDA3, ZNF273, AMDHD1, TMEM164, MNS1, ACO2, GALK2, DCT, SUPV3L1, PIK3R3, ABCD2,
MCM6, DGKE, RIMS2, TAF1C, SLC5A1, TSLIG2, ZC3H6, UBE2D2, EIF2B1, BTG1, CLK1, CDR2, ZNF700, INKA1, CCDC88B, ATG12, GGPS1, POMT2, TRMT61B, EAF1, IMMP2L, MAST1, EIF2S1, G6PC3, LZTFL1,
CD247, S1PR4, CNTD1, HOXC4, WDR5B, CCDC194, KRT80, QRICH1, ALPL, TCF19, VAT1, TEX10, PLA2G6, GEMIN7, LIN54, ETNPPL, MPG, DSG2, SPR, ENSA, SETD2, GFM2, MAP4K4, FOSL1, TMCC1,
MCM9, BCL2L15, NAA35, DNAJB14, PLCG2, GTF2H3, SPAST, POU2F2, PRELID3B, TBC1D31, HSBP1L1, IER2, VPS33B, TNNT2, PEF1, HNRNPH3, BPIFB4, KIF15, MATK, AKNAD1, CLDN4, SEPTIN8, CRYZL1, PIH1D1, PROSER1,
TRIM25, CPEB2, DNM2, FAM222B, ACAD8, JMJD6, PCYT1B, ATP7B, PPP3R1, TBC1D30, TSPYL6, ATP13A1, IQGAP1, KCNIP2, PCSK7, SH3BGRL2, BACH1, TRIM38, CACNA2D4, MADCAM1, NCOA6, CCDC140, ELL3, ANKRD24, POLR3A,
VSX1, MST1, RNF10, IGFBP1, EMC8, FKBP2, CTSK, FBXW8, SLC36A4, TGIF2-RAB5IF, SNRPB, GOSR2, ANKHD1-EIF4EBP3, SFI1, RHCE, ZPR1, BRF1, SCG5, TOMM5, IL18RAP, GTF2F1, LHX6, COQ8B, TGOLN2, ANKRD22,
PIGS, SLC27A1, CD69, UQCC6, UCN3, NPPB, UBXN2B, SORBS1, NEK9, PLAAT1, POMP, ZG16B, RAB33A, DDOST, JADE1, CSNK1A1, ARHGEF37, SNX16, IDH3A, SOAT1, PUF60, UBE2J2, FSD2, CNOT10, DTHD1,
BIN2, CPLANE1, BMF, RAB1B, CD34, TREML1, RNF166, STC2, DNAJB6, TAX1BP1, SMAD7, CDK6, PIERCE2, FBXL9P, DENND4B, XBP1, MYO1F, KDM1B, TPP2, DNAJC10, TCEA2, GMPR2, BLZF1, OR2T4, CPQ,
JPT1, SERPINB3, GDPD1, VAMP3, HSD11B1L, PTPRA, SPAAR, ABLIM1, MCM7, KLF10, RASIP1, UEVLD, CNOT6L, PRKAR1A, SNTB2, GSTO1, LNPEP, GLI2, EEF1AKMT2, ID2, PALM2AKAP2, SYS1, PALLD, MYPOP, ATP6V1F,
COQ5, NGLY1, PHF12, FERMT2, SHANK3, ZNF627, MYH15, KCTD18, HBD, NME1, AKR1A1, HOXB2, FAM151B, MSH5, HIKESHI, FBXL12, KPNA2, NLK, SLC26A2, PSIP1, C15orf61, DBP, LACTB, EIF3E, ZNF621,
RALGAPA2, UNC50, OR2G6, CSRNP2, PIGZ, MVD, NAXE, CALM1, CHRD, RPL41, ING1, SMCHD1, MS4A4A, C16orf95, ZNF490, LILRA2, GPBP1L1, SLC16A5, ELK1, FXR1, AK4, ATP7A, RIC8B, C12orf43, MCTP2,
WDTC1, CD81, ZDHHC23, CFAP119, ACY1, VIPAS39, PARPBP, ABCA13, METTL8, FAH, CEP170, FASTKD5, MYO9A, SARS1, CANT1, OGFOD3, APOBR, ATP6V1H, U2AF1L4, ZNF248, LEMD2, PVALB, EIF2AK4, PHB2, IWS1,
PLAGL1, DCAF13, DNAI1, SEMA4B, TRGJP1, GALT, PSMA4, CCNG1, SERPINB9, RNF24, PRMT7, SIL1, ZNF582, MAF1, ATAD2, SERINC1, SSH2, RNF187, HSPD1, BCAT1, MSL3, TARDBP, RPL8, SYT5, WDR74,
ESR2, FBN1, SEZ6, SRPX, NDUFA5, RPL23A, PPP1R3B, NTN4, FPGS, EPC2, ONECUT3, VPS8, TDRD3, TBCB, DYNC2I1, RUVBL2, PLA2G4C, TRAV14DV4, DENND11, CTNNB1, SMARCAD1, DLG2, OVOL2, TFE3, PGM2L1,
BMPR1A, UBE2G2, TEC, MRPS26, FHL3, CARD8, CLTC, TRIM61, CEP70, APOB, CCT8, RNF185, CAPS2, NXF1, COL18A1, ACBD6, ZNF707, GOSR1, IMPA2, AADAC, RPAP1, ZBTB49, MUCL1, PPEF1, ARPP19,
PM20D2, AGAP3, KATNAL2, HVCN1, DDX18, KIAA0825, MKRN1, PRKDC, JHY, ACSL6, GOLGA7, MLNR, CWF19L2, TCEANC, MYO1C, PRF1, RPUSD3, EIF3F, MMP16, GPR35, ACSL5, MLKL, DSTYK, ASXL3, SEC61A2,
ADAMTSL2, PLSCR4, SSNA1, ACAD10, ST3GAL5, SF3A3, FGFR4, INSC, ARL11, RCC2, TANGO2, TSLIG3B, CCDC107, GDAP1, NDRG1, PSRC1, NPLOC4, ANLN, ANKIB1, DRC9, UROS, ARID1A, IDH3B, SOWAHC, METTL14,
HINT1, ALLC, FRA10AC1, TUBGCP2, F13A1, WIZ, MGAT4A, DTNB, CCAR1, ZNF584, ABCA3, CCT6A, CEP76, DENND5B, ASPH, ZNF165, RNF126, PPP2R3B, FER, AGPAT5, ERVV-2, LIN7B, MMP24, BMP7, RARS2,
HNRNPC, EIF2AK3, ZNF282, ZNF721, POLE4, CPNE3, GTF2A1L, CCDC34, ZNF219, LGI3, NFE2L2, CDNF, YIPF5, AHCYL2, WDR82, RUVBL1, RGS5, RXFP4, S1PR3, CTU2, METTL21A, C4orf33, YIPF2, MRPS14, ITGB2,
DCAF4, MDP1, TSLIG1, PTPN13, VPS41, ZNF384, SMIM8, WDR83OS, TXNL4A, FGFR3, NAP1L1, PTGR1, SH2D7, EIF5, DHX30, MTMR7, EEF1B2, IFT88, TRA2A, ATG3, AKT1S1, CUL5, SHQ1, TMEM67, OTUD5,
TEP1, KIF2A, DCUN1D3, COMMD10, CDIPT, LYG2, SHISA7, MACF1, ZNF367, FAM234B, MXRA7, BRI3, AP1M1, UTP6, TP53INP1, PHKA2, MSH2, H6PD, MYCT1, TMEM59, B3GALT4, LPAR6, BCL7B, RNLS, ELMOD3,
CISD3, SERPINB6, SEPTIN11, FSTL1, PIF1, UBE2Z, ABCA8, ELP3, HDAC4, EFL1, HNRNPD, PHOSPHO2, OSBPL8, KCTD1, FBXO42, MAP4K5, MPC1, SRP14, PYCR3, RUFY3, DYRK1A, KCMF1, COX11, TRMT5, XKR5,
CMTM2, SERPINE1, MILR1, IL19, MGAT1, TRMT1L, PIN4, BCL11B, LIMCH1, PDIA6, RSRP1, CHODL, DET1, NLGN1, ANAPC4, MCEE, BOLA1, NTMT1, RASSF1, C2CD3, SEZ6L, P4HB, NUDT4B, MISO1, CATSPERD,
SIGLEC15, FBXL14, POLR3D, CLNS1A, NUP62, GPCPD1, PARP9, MRPS31, USP2, DAXX, STMN3, ACKR5, CCDC32, TTN, DDB1, HOXA6, LLPH, ZRSR2, ZNF865, DUSP14, PPP1R26, GATB, MYO15B, SPCS2, MRPS18C,
ANGPTL2, SOX6, MRM3, ARHGEF10, TMEM176A, NDUFAF5, MRPL57, EML1, TRIM23, TARBP1, LTBP1, ATP6V1E2, RHBDL3, E2F3, OSM, PCDH7, MDM4, CBX2, PCCB, NOL3, KANTR, FAM184A, HS6ST1, KLHL6, FYTTD1,
ACOT13, COG8, KAT5, HTR5A, RSRC1, ARHGAP29, VEPH1, CCP110, NCK1, GAB3, MED12L, FAM120AOS, ZNF747, CAPZB, HM13, NLRP3, CTSH, ZNF773, IGSF9, GLIS1, TMEM68, PSMC1, HS1BP3, KIF13A, TMEM52B,
IMMP1L, EFCAB13, FCSK, TPRG1, LCK, SERPINE2, PPM1H, RRP8, FOXN2, RAVER1, SYNPO, SHOC2, ACP6, BTBD6, GARIN1A, APH1B, CLEC2D, CNOT8, DYNC2I2, CGAS, BST2, STOM, RBKS, SLC5A5, PEAR1,
CFDP1, ATXN7L3, IKBKB, SEL1L, DGKH, GLMN, TYSND1, DDHD1, RHEBL1, OAS2, ABCC3, ARL6IP4, CPNE2, SLC36A1, C9, SRPK3, USP8, SELENOS, TRAP1, PRTG, GGT7, AANAT, ATP1A3, PNMT, HSBP1,
GABBR1, MPPE1, MTMR2, PPIL3, COLGALT2, ABHD12, IGFBP6, DNAJB5, MAP3K11, RAPH1, AFG2A, TMEM26, CD63, NDEL1, FXYD3, HPSE, CARHSP1, CCDC171, DOCK11, TADA2B, ATG9A, NANP, NRDC, RMDN3, MCM4,
GABPB1, FCGR1BP, UTP3, UTP25, SH2D2A, NIPAL2, HEATR5B, RGL4, PRAG1, IKBKE, PSMC3IP, SH2B2, TACR2, GNAI3, CORO1C, HILPDA, ZBTB4, RPP25L, AP3B2, H2AC12, ZNF674, TNNI2, RHOF, ISLR, NOTCH2NLA,
NRN1L, CCNDBP1, MPP7, ADAMTSL3, PPP2CA, ADGB, HERC3, ZNF286A, ISG20, ZNF181, AMBRA1, WASF1, MARCHF10, ZNF785, INS-IGF2, DPY19L2, TTYH2, CFAP184, TMEM230, ATP13A2, DPP4, PTPN7, CH25H, VPS52, EGLN1,
DERL2, CHMP4A, C5orf24, CHST12, TCERG1, DLX2, KRTAP5-3, BCL2L2, TSNAX-DISC1, COMMD8, NLRP1, COX6A1, PGGT1B, LPAR1, ANO10, DNAJC13, CDK5RAP2, WDR41, DUSP4, EXOSC5, LAMTOR1, RPS18, KLC4, MICU2, NR1H4,
ROPN1L, HPX, TEKT4, SHB, PCDH15, NDUFS3, SNU13, GNA14, MIB2, ADGRB3, NICOL1, LIAT1, CFAP157, EXOC6, MYO3A, KCND2, DPAGT1, NUP42, RUBCNL, PHPT1, RBM39, ZNF510, SELENOI, NKRF, DPF2,
ZNF699, PROKR1, DCUN1D5, DEPDC1, CDK19, MRPL32, ZNF696, BRIP1, PLXNB1, KIAA1671, NR3C1, RBBP4, SYNCRIP, TCAIM, TRPM2, TRGV1, BLTP3A, GMPR, KMT2A, HMG20A, UBC, GBP4, RCOR2, RPF1, DNAJC1,
OLFM2, HS3ST3B1, CHKA, SKIDA1, MRPL18, TMEM80, GUCY1A1, BEND7, P2RY14, PTPRO, NUCLEOLIN, PTGS1, GCDH, MAMSTR, MAG, INTS7, SLC38A2, SYAP1, MRPL34, ZBTB5, CBX1, CD276, BCKDHB, ADAM22, MSI2,
RASAL1, LDLRAP1, ZNF805, MEIS2, C4orf46, RASAL3, BAHD1, KRTAP29-1, SP4, DHX34, CDKN3, ABHD10, PPP1R1A, PAAT, ADD1, EXOC5, RPL4, TM6SF1, RNF43, KBTBD6, TOR2A, TGFB1, RANBP10, CAPZA1, ZNF619,
SWAP70, ATRNL1, BRD3OS, ZBED8, AMN1, CALM3, RNASE7, IQSEC1, GDE1, BAP1, TMX3, NNT, PECAM1, LAMP3, PHTF1, USO1, STRADB, HNRNPM, RAB42, CHM, RLF, CEP55, ARMC10, MPST, TMC6,
EGFL7, ARMCX3, SNRNP70, FBXL5, DENND5A, ACSF3, SAMD12, PARP10, ARC, BCL9, RPL37A, LRTM1, TTC17, SEC31B, LYPD6B, PRELID2, NANOS3, PIGM, TMEM14B, ZNF277, CD248, CXCL8, LYPLA2, MS4A6A, INTS5,
SENP5, NUDT6, KANK1, TNFRSF11B, PARK7, ENKUR, ADGRE5, SNAI2, TSPAN14, HS2ST1, ADGRG5, CPM, LRRC75A, SGCB, INSIG2, H3C1, ACRBP, S100A2, TAF9, B3GALNT1, PGBD3, ENOX1, BPTF, MCM3AP, EVL,
NRGN, UBOX5, CDKN1B, TAF1D, CHSY1, PABIR2, PAF1, LMAN1, RTRAF, CNKSR3, UQCRC1, SAMD8, MASP2, C6orf62, PTPN6, HSP90B1, ZNF623, RNASE2, LTBP3, EDC4, RPS16, TBC1D8, QSOX2, NFATC3, STAT4,
BCKDK, VPS37D, ZMPSTE24, OR14A16, RGMB, TLNRD1, NRXN3, KIAA0513, HGS, FGFR1, MBD5, ARL14EP, EXTL2, SFTPC, FAM169A, SLC30A6, XPOT, DOCK4, LLGL2, TPBG, HP, SEMA7A, SPATA13, COPS7B, ANKDD1A,
OXCT1, CMC1, RBM3, INPP5K, PPIL4, STK17B, IGLJ5, OCSTAMP, COMMD4, LAPTM5, METTL1, ZNF317, ANKRD28, TRAPPC8, SLFN12L, C2orf81, PRSS22, PRG2, AASDH, RNF111, FHIT, TRIM35, FMR1, EBI3, MALT1,
BCKDHA, DDAH1, XXYLT1, RHOT1, ELMO1, CD46, ADGRE3, TARBP2, ALG10, ABCB1, LAX1, DRAM1, SATB2, MYCL, PRR5L, BCL2, RANBP3, GAPDH, JAK2, DCSTAMP, UBLCP1, TADA1, ZNF594, DNAAF19, ITGB7,
TMEM33, COPG2, CTNNA3, IGF2BP3, MEF2A, NALF2, VAMP1, BPHL, SERPINH1, PPP1R9B, CIMIP4, ADNP2, THAP12, ME2, CHMP1A, UCP2, RNASEH2B, MORN1, JPH1, MRPS27, GPR108, MBD3, KY, HEMK2, CORO1A,
NOB1, SSR1, RNF139, PRELID3A, B3GNT4, ZNF646, TRANK1, RWDD4, GNAI2, ZDHHC14, PIH1D2, SEPTIN9, ARPC1B, JAG1, RPS27L, ALDH1L2, CBFB, TGM2, GNPTAB, CD53, PEDS1-UBE2V1, IGKC, TGFBR3, CNEP1R1, ZFP30,
PLSCR3, SEC24C, CCDC85B, DLGAP4, MED18, MAN2A1, BTBD9, PELI1, LRRC1, DUS1L, ZNF101, SNAP23, WEE1, ZNF670-ZNF695, APBA3, FKBPL, POFUT3, SLC26A11, RPL22L1, MRPS23, ARHGDIB, RPN1, MIA3, NCAM1, TUFT1,
CDHR2, HACD1, DOK6, TMEM119, SLC7A11, PTPRZ1, ZNF559, CTR9, RPGRIP1L, SEC61G, CST3, DDX5, HELZ, FUT7, PTPRB, CALM2, ZBTB21, BRAT1, HMGN2, TMED7, CEP89, CEP131, CC2D2B, TRAJ44, PLD4,
SNX20, LACTB2, COMMD3-BMI1, DUT, ARHGDIA, CSGALNACT2, MICAL2, PRSS12, KAT2B, CREB5, TPD52L1, SYNGR4, MEF2D, ADGRF1, SYMPK, RAD54L, NTNG2, KIF3B, CCL3L1, EIPR1, IL17RA, PPIL2, H3-3A, SLC44A2, NIF3L1,
GPANK1, RP9, EPS15, D2HGDH, ARL5B, KRT78, PLCXD2, MEAF6, CHML, SLC25A33, TIPIN, TUBB3, WDR25, OSGEPL1, ITPRID2, GATAD2A, RNASEK-C17orf49, MLX, SPAG9, MIF4GD, ZNF706, GTF2A2, RNF207, MTERF3, C19orf33,
GARIN1B, ST3GAL3, CCNI2, TMEM217, SGO1, PSKH1, ARHGEF1, RAD23A, NIBAN1, GCN1, MICOS10, CEP15, SLC40A1, USE1, LETM1, MALRD1, ITFG1, PAIP2B, BAMBI, KIDINS220, PXK, OLFM3, NGEF, P2RX1, ACBD7,
PELI2, TFDP1, MAPKAPK5, SNX14, ASIC4, HARBI1, S100A3, PNPLA8, NUP205, SF3B4, TBC1D1, VGLL4, SEC24B, TP53BP1, RXFP1, LAMTOR2, IDH1, IL40, EVI2B, KPTN, SLC2A14, HLA-DPA1, STXBP3, RDX, CLIP2,
PAPSS2, IZUMO4, PCBP1, CCDC186, ZMYND8, SLC44A1, BEND5, MBD4, BORCS8, SCLT1, LRRC56, PSCA, LRIF1, SPG7, ZNF687, MTHFD1L, ADHFE1, CSMD3, KCNK12, WDR70, ACTN4, CDCA7, PAMR1, SHLD3, UBIAD1,
CAPNS2, GPBAR1, CSTPP1, BUB3, TIGD6, DCTN2, ST3GAL1, FUCA2, TRAJ40, DNM1, ACSF2, CYB5A, TMCO2, SIPA1L1, HSD17B12, USP21, NELFE, DNAH11, KCNJ5-AS1, KPRP, GPAT3, RGP1, ZYX, BICC1, GALNT7,
PCNX3, ANKRD13C, ZNF24, USP6NL, DTX3L, MRPL39, SRI, MSANTD2, TGIF1, PSMF1, B4GALT5, VOPP1, TSC22D3, PTOV1, NFAT5, TLK1, SGMS2, CSE1L, RTN4RL2, MTMR3, TRGJP2, ELOB, PMEPA1, PLEKHG3, C1orf174,
ROBO1, KRTAP5-8, ATP6V0B, GLT8D2, ZNF16, PPP4R4, ST3GAL2, CRAT, BID, TRMU, MKS1, E2F6, APEX1, UTP11, PRIM2, CNDP2, GALNT3, TWF1, FAM204A, RTCA, ZKSCAN3, PEAK3, ZNF787, ZNF669, MRPL51,
C11orf91, ZNF589, RPL39L, XPC, C1D, MECR, GOLT1B, UTRN, MYCBP, ZYG11B, LSS, IGFBP2, ACTR6, TLE2, GLB1L, C8orf82, MFAP4, CLVS1, CERT1, MGAT3, MAP4, MAPK10, LNP1, FADS1, NFS1,
SAT1, ITPA, ZNF555, GSTM2, CEP43, TEF, ATXN2L, SF3A2, QSOX1, C1QL3, CYB5D1, GNB5, NAT8, RALGAPB, FKBP5, AQP5, VAV1, PPP1CA, MZT2B, KAT7, KLHL21, GPR34, GRWD1, SWT1, TNKS2,
ZNF558, SLC20A2, HEMK1, NNMT, SS18L2, CASC3, TOMM34, FSCN3, DTL, PLXNC1, ATP5F1B, POLR2A, KLHL3, SLC38A7, SPAG16, OSGEP, TRBV2, SMIM26, TKFC, MPL, FAM227A, ZNF331, MRPL36, RHBDD1, COX5B,
EPRS1, IPO11, PODXL2, PGRMC1, ABTB2

Transcription factor: LYL1 (LYL1 basic helix-loop-helix family member)
